Organism: Mus musculus
Source: MSigDB 2026.2.Mm, Mammalian Phenotype Ontology

Members (78):
Izumo2 Gata5 Sfrp2 Pik3cg Mrps34 Csrp3 Csnk1g2 Slc8a1 Vgll4 Rims4 Ednrb Asph Cav1 Ap4e1 Klf3 Babam1 Anxa6 Baiap2l2 Cyp19a1 Trp53bp1 Plau Anpep 4933430I17Rik Pdc Dusp8
Nos1 Nxnl2 Calb1 Abitram Dmd Pln Cdc26 Raf1 Mpp3 Tbx3 Klhl29 Braf Mybpc3 Sln Eftud2 Pde4d Obscn Eif4ebp1 Asb7 Hdnr Avpi1 Abcg8 Slc2a5 Mmp9 Leprotl1
Fxyd1 Ccr2 Tincr Cldn12 Cox14 Ptcd1 Nos3 Ppp1r12b Pde1a Hectd3 Dkk1 Myh6 Kras Ube3c Akap12 Adam7 Cmtm3 Pard3b Fnip1 Prdm4 Arrb1 Tnnc1 Mtg1 Sspn Zfp235
Fzd8 Igf1 Sall3

Gene list: MP_INCREASED_CARDIAC_MUSCLE_CONTRACTILITY
greater than the normal ability of the heart muscle to shorten or to develop increased tension, often measured by dP/dT max, fractional shortening (FS), velocity of circumferential fiber shortening (Vcfc), peak of aortic outflow velocity (PAV), and ventricular ejection fraction volume
Exact source: MP:0005599
